# Superior Vena Cava Syndrome

Organism: Rattus norvegicus
Source: Rat Genome Database disease ontology annotations
Evidence codes: ISO sequence orthology

A condition that occurs when the obstruction of the thin-walled SUPERIOR VENA CAVA interrupts blood flow from the head, upper extremities, and thorax to the RIGHT ATRIUM. Obstruction can be caused by NEOPLASMS; THROMBOSIS; ANEURYSM; or external compression. The syndrome is characterized by swelling and/or CYANOSIS of the face, neck, and upper arms.

Genes annotated directly (1):
- Pthlh (parathyroid hormone-like hormone): ISO from CTD PMID:12358896

Identifier: DOID:9000139
Synonyms: superior vena cava obstruction; superior vena cava thrombosis
Parent terms: is a vascular disease; is a syndrome
